# P5.paaa

Organism: Caenorhabditis elegans
Source: Alliance of Genome Resources curated wild-type expression

Anterior daughter cell of P5.paa, fuses into hermaphrodite vulA syncytium.

Genes expressed here (2):
- nhr-57 (Nuclear hormone receptor family member nhr-57): (Nematoda Life Stage, in situ reporter) PMID:31126994
- selt-1.1 (Thioredoxin reductase-like selenoprotein T homolog selt-1.1): (all stages Ce, in situ reporter) PMID:28347729

Identifier: WBbt:0004483
Parent terms: is a vulval syncytia precursor
